GO term: positive regulation of antral ovarian follicle growth
Species: Canis lupus familiaris
Database: Gene Ontology annotations
Description: Any process that activates or increases the frequency, rate or extent of antral ovarian follicle growth.
Identifier: GO:2000388
Parent terms: is a positive regulation of developmental growth; is a positive regulation of reproductive process; is a regulation of antral ovarian follicle growth
Regulates: positively regulates antral ovarian follicle growth
Aspect: biological process
Evidence codes: IEA electronic annotation; ISS sequence or structural similarity

Genes annotated directly (1):
- ZP3 (zona pellucida glycoprotein 3): involved in, IEA; ISS
